ZBTB4 (zinc finger and BTB domain containing 4)
Homo sapiens, ChEA3 tissue library, ovary

Content: genes co-expressed with the factor in samples of this tissue

Co-expressed genes (300):
OR4A21P, KCNK16, ABCD1P4, AC079781.8, DNM1P30, RP11-96L14.8, IPPKP1, RP11-497J7.2, RP11-349A22.2, RP1-20N18.4, RP11-475I24.7, SPMIP9, OR4K3, RP11-528A10.1, RP11-1166P10.6, NEU2, PES1P1, RPS4XP4, GS1-388B5.4, OR11Q1P, RABEPKP1, OR8A2P, RP11-440I14.4, PSMC1P6, MTCO1P54,
MTCYBP11, LMAN1L, OR5L1, RP11-640N20.6, KRT19P3, RP11-74E24.2, OPN1MW, CHRNA3, AC017104.4, ABC7-481722F1.1, RP11-545A16.3, RP4-614C10.5, ANKRD54P1, OR6N1, ASS1P4, ARL2BPP3, DUX4L34, IGSF21, BNIP3P20, RP11-12M9.3, RP11-529H20.3, RP11-261C10.7, RBPMS2P1, EIF4BP8, FKBP4P7,
HSDL1, RP11-298C3.2, RCC2P5, AC125238.3, CACNG2, RP11-30M20.1, LRIT2, CCL15, TPT1P12, PPP1R26P4, ERICH4, RP11-356O24.1, AC004899.3, IL40, UBE2QL1, RP11-434I12.5, RP11-167N4.5, TUBBP6, PABPC1P13, CTD-2550O8.7, ACP7, RP5-988G15.1, ARHGAP36, SLC25A1P3, FAM186B,
SLC25A44, MICOS10-NBL1, C5AR2, RP11-820K3.2, IGKV1D-12, PRSS40A, H2BC16P, CEACAMP11, TSGA10IP, AC020983.5, TMEM74B, RP11-402P6.9, PPP6R1, FCER2, PLN, RP11-109P14.2, MAPK14, GRIN1, MAPK8IP2, CTRB2, BRINP1, RP11-345J4.3, NACA2, RP13-88F20.1, RP11-292B8.2,
TSPY5P, RPL26P19, RP11-552J9.14, ADH5P3, UNGP3, MRPL9P1, PSAT1P4, RPL19P20, FTLP10, OR1F12P, AMZ2P1, RP11-638L3.4, AC068491.3, PKD2, PCGF6, AC000077.2, GS1-590J6.2, NLK, FAM222A, HSFX2, FAM234A, RPL7P22, TPRN, TRGV9, CDH26,
TRIM56, LARP1BP2, KLK2, EIF4A2P5, HOXC4, AC090283.3, RPGR, PROKR1, NARS1P2, CCNB3P1, RP11-347C12.3, DLGAP4, POLR2J4, DNAAF6, ZKSCAN7, RBM8B, LPAR5, RP4-791K14.2, NANOGP7, OR8B3, FAM24A, CH17-125A10.1, TMBIM7P, HSPB9, ZGPAT,
LTO1, RAB5B, ST8SIA3, ST3GAL1P1, RP11-76E16.2, CD300LG, HAND2, AC136289.1, NOTO, PRAMENP, AUH, TAAR8, YBX1P4, CNPY4, ZNF677, SHH, PPARGC1B, INKA2, RNF113B, ABCG4, RAB15, PPFIBP2, ALG1L2, RP3-382I10.3, RP11-10D7.5,
ARID5A, CA8, RP11-402L1.12, RPL5P1, RP11-128B16.5, RP11-542C16.2, PRR9, BRD7P6, SYBU, CDCP2, AC064836.3, AC002985.3, DOC2GP, DAGLA, RP11-434D2.9, RP3-359N14.1, RP11-86K22.1, RP11-164C12.1, OR9G9, DDX3P3, A4GALT, CTB-60B18.23, GARIN5A, RP11-390K5.1, IGKV2OR22-4,
FOXA1, LRRC37A5P, OR4F16, OR4F29, KCTD19, AL353662.1, RP11-644F5.15, RP11-56P9.8, REG4, FMN1, NMUR1, RPH3A, HSPA8P5, CRX, LYPLA2P2, ETV7, METRNL, SVOP, CH17-60O17.7, RP11-214N16.2, TNR, RPL21P135, RP11-81A22.5, HEYL, CDH10,
RP11-56P9.10, RNFT2, HRH2, RAD54L2, CAPN15, HEXIM1, RLN1, TRIM26, PKD2L2, ALOXE3, EPHA6, PRUNE1P1, RP11-73M18.11, CERKL, ABC7-42418200C9.1, AP1B1, TMIE, FEZ1, CHD3, NBR2, CCDC142, PLA2G7, IQCE, RP11-164H5.1, AGAP13P,
KRT18P16, RPL34P26, MEF2A, C22orf15, LHX5, IGSF1, SOST, BLACE, WDR31, MGC2752, RWDD4P1, CEACAM19, ARMC3, TVP23C, RP11-54D18.2, COMMD5, TIGD3, R3HCC1, RP11-561C5.4, FRMD3, HOXC6, CTD-2272G21.2, SETDB1, PMS2CL, TRIM61,
SMARCE1P3, RP11-798K23.3, FAM163A, KRT80, AC068044.1, MAP3K11, FOXD4L6, FBXO46, IL27, MTND3P2, ZBTB47, KCNK12, CTD-2542C24.2, TRADD, E2F1, TMEM191B, MOGAT3, BEND3P3, CENPB, SALL4P2, CHIT1, EBPL, CTA-351J1.1, UPK2, RP11-74M13.5
